Organism: Macaca mulatta
Source: Gene Ontology annotations
Aspect: biological process
Evidence codes: IBA biological aspect of ancestor; IEA electronic annotation

Genes annotated directly (4):
- LPGAT1 (lysophosphatidylglycerol acyltransferase 1): involved in, IBA
- MBOAT7 (membrane bound O-acyltransferase domain containing 7): involved in, IEA
- LCLAT1 (lysocardiolipin acyltransferase 1): involved in, IBA
- AGPAT5 (1-acylglycerol-3-phosphate O-acyltransferase 5): involved in, IBA

GO term: phosphatidylinositol acyl-chain remodeling
Remodeling the acyl chains of phosphatidylinositol, through sequential deacylation and re-acylation reactions, to generate phosphatidylinositol containing different types of fatty acid acyl chains.
Identifier: GO:0036149
Synonyms: phosphatidylinositol acyl-chain remodelling
Parent terms: is a phosphatidylinositol metabolic process
